# Dermal Fibrosis

Organism: Mus musculus
Source: Rat Genome Database disease ontology annotations
Evidence codes: IMP mutant phenotype

A pathological condition where fibrous connective tissue invades the skin, usually as a consequence of inflammation or other injury.

Genes annotated directly (3):
- Cav1 (caveolin 1, caveolae protein): IMP PMID:18759267
- Serpine1 (serine (or cysteine) peptidase inhibitor, clade E, member 1): treatment, IMP PMID:26414805
- Stat4 (signal transducer and activator of transcription 4): IMP PMID:21360510

Identifier: DOID:9004874
Parent terms: is a skin disease; is a Fibrosis
